Organism: Mus musculus
Source: Gene Ontology annotations
Aspect: biological process
Evidence codes: IBA biological aspect of ancestor; IDA direct assay; IEA electronic annotation; TAS traceable author statement

Genes annotated directly (2):
- Slc25a44 (solute carrier family 25, member 44): involved in, IDA PMID:31435015; TAS; IBA
- Slc38a9 (solute carrier family 38, member 9): involved in, IEA

Further genes annotated to more specific terms (12):
Slc6a17, Slc43a2, Llgl2, Slc7a7, Slc7a6, Slc6a14, Slc7a8, Slc7a5, Slc43a1, Slc6a15, Slc7a4, Slc3a2

GO term: branched-chain amino acid transport
The directed movement of branched-chain amino acids into, out of or within a cell, or between cells, by means of some agent such as a transporter or pore. Branched-chain amino acids are amino acids with a branched carbon skeleton without rings.
Identifier: GO:0015803
Synonyms: branched-chain aliphatic amino acid transport; branched-chain amino-acid anion transport
Parent terms: is a carboxylic acid transport; is a nitrogen compound transport
Child terms with annotated genes: isoleucine transport (4); L-leucine transport (12); valine transport (4)
